# TG(22:5(4Z,7Z,10Z,13Z,16Z)/22:5(4Z,7Z,10Z,13Z,16Z)/22:5(7Z,10Z,13Z,16Z,19Z))

Organism: Homo sapiens
Source: Harmonizome dataset HMDB Metabolites of Enzymes
Set type: metabolite
Association: protein-metabolite associations by manual literature curation
Measurement: association by literature curation

Genes (34):
APOA1, APOA4, APOA5, APOB, APOC3, APOE, CD36, CEL, CES1, CETP, CPT1A, CPT1B, CPT2, DGAT1, DGAT2, LIPA, LIPC, LIPE, LIPF, LIPG, LPL, MGLL, MOGAT1, MOGAT2, MOGAT3,
MTTP, P4HB, PLB1, PNLIP, PNLIPRP1, PNLIPRP2, PNPLA3, PNPLA4, SLC27A1

Link: http://www.hmdb.ca/metabolites/HMDB55090
